Disease: autosomal hemophilia A
Species: Rattus norvegicus
Database: Rat Genome Database disease ontology annotations
Description: A hemophilia characterized by autosomal inheritance of a Factor VIII deficiency.
Identifier: DOID:0111823
Synonyms: autosomal factor VIII deficiency
Parent terms: is a autosomal genetic disease; is a hemophilia; is a factor VIII deficiency
Evidence codes: IAGP association of genotype and phenotype; IMP mutant phenotype; ISO sequence orthology

Genes annotated directly (5):
- Acvrl1 (activin A receptor like type 1): ISO from ClinVar PMID:16470589
- F8 (coagulation factor VIII): IAGP PMID:20626616; IMP PMID:31899798; ISO from ClinVar PMID:10910913 | treatment, ISO PMID:31899798
- F8m1Ycb: IAGP PMID:20626616
- F8<em1Mcwi>: IMP PMID:31899798
- F9 (coagulation factor IX): ISO from ClinVar PMID:10094553
